response to carbohydrate
Mus musculus, miEAA, miRPathDB GO Biological process mature

microRNAs (6):
mmu-miR-151-3p, mmu-miR-1a-3p, mmu-miR-206-3p, mmu-miR-33-5p, mmu-miR-378b, mmu-miR-463-3p
